# TCF3 (transcription factor 3)

Organism: Homo sapiens
Source: ChEA3 tissue library, retina
Content: genes co-expressed with the factor in samples of this tissue

Co-expressed genes (300):
LLGL1, LMNB2, PPP1R18, NUTF2, MAPK12, ZDHHC8, HDAC7, RTEL1, PTBP1, BAX, GNA12, ZDHHC7, TMEM43, PPM1F, PFN1, THOC6, FLNA, GANAB, CTTN, RAI14, VASP, PLCB3, HROB, RNPEP, EIF5A,
CCDC137, ITGA3, SAE1, NDE1, ILK, UBE2I, ULBP3, NIBAN2, CAP1, SNX7, TAX1BP3, PLIN3, EPHA2, RANGAP1, FBXL19, COTL1, CAPZA1, CFL1, MGAT4B, POLG, CLIC1, MSANTD3, CYFIP1, ACTG1, ACTR3,
SZRD1, TWF2, KPNB1, SNRPA, MAP7D3, SH3BP4, DGKZ, IRAK1, ANKRD11, AC093616.4, LOXL2, CLCF1, FHOD1, TPD52L2, TRIM28, KIF7, ATP8B2, CANT1, WDR4, PPP4C, TOR4A, SMPD4, CKLF-CMTM1, FHL3, ADISSP,
POFUT1, CTC-281F24.5, FLII, SLC16A13, MEX3D, ADAT3, GCN1, ELK3, BCL2L12, PLEKHN1, CAPN2, ARHGEF1, MYO1C, NECAP2, MSN, SF3B4, FKBP1A, NUP62, EHD1, IKBKE, AJUBA, S100A3, TUBB6, JPT2, KHSRP,
RRAS2, TPX2, CSNK1G2, GTSE1, REXO2, PIEZO1, DAPK3, ACTB, CMTM1, PPP1R14B, KRT18, GMIP, HDGF, TACC3, RGS19, ARF6, CPNE1, ARHGEF10, ZYX, FTSJ1, SETD1A, SSBP4, CMTM3, TAGLN2, XPO6,
CHMP1A, EDEM1, ACTN1, APOBEC3B, TLN1, GNB2, ELK1, ITPA, KCTD5, CCDC102A, ARPC2, SLC25A43, MCTS2, RAB35, ESYT1, MPZL1, HMGA1, NCAPD2, LRRC8E, NDST1, TICAM1, AP1S1, RRAS, BCL9L, CTU2,
UBASH3B, HASPIN, FBXW4P1, MYH9, UHRF1, RCC1, AGRN, MAFG, CTXN1, PRPF31, IKBIP, SPATC1L, RAVER1, MBOAT7, ARFGAP1, CDC45, DLG5, ISG15, PA2G4, KPTN, COLGALT1, RTEL1-TNFRSF6B, BATF3, TEPSIN, SLC2A4RG,
TNFRSF12A, GSPT1, UGCG, GCSAM, PABPC4, TPM4, RAB34, KCNJ5-AS1, CTB-50L17.10, SIPA1, CHST7, TAF6, STEAP3, LAMP1, EIF4A1, TFDP1, PAWR, VAV2, ARHGDIA, ULBP2, RP11-686D22.7, CSK, ASAP1, TMEM256-PLSCR3, SHC1,
EMP3, ERCC6L, PROCR, NETO2, CTB-75G16.1, LTBP4, UCN2, FRMD6, AC108463.2, KIF18B, ZNF598, PPRC1, MCM5, CSNK1D, CORO1C, ITPR3, CNN2, GNAI2, TMEM44, DBNL, VDR, YKT6, ACTL10, CD151, PIK3CD,
S100A6, EXT1, SHKBP1, PLK2, TYK2, TRAF4, LGALS1, ABC13-47488600E17.1, FBXO46, ACO1, AURKB, ANO6, ELL, UBE2C, CELSR1, MICAL2, ITGB1, NFKB2, CPOX, SP6, POLD1, PIMREG, TRIM14, PCNT, ANO10,
LIF, AXL, PLOD3, ERGIC1, PDLIM7, CPNE7, RAC1, DPP9, MYOF, CAVIN1, CBFB, DLC1, DECR2, GPR39, PLD2, TMSB10, DCBLD2, PRR11, EIF2S2, CDK4, TEP1, KIF1C, MELK, EDC4, SIN3B,
FOXM1, MT2A, FHL2, RPS2, ETHE1, KIF4A, VCL, CDK2AP1, PHF23, EVA1A, MICB, ANXA2, TK1, S100A16, SYDE1, NACC1, DSG2, TGIF1, CCN1, TEAD4, PLP2, ERCC2, ARHGAP17, DBN1, ATIC
